# RSC-type complex

Organism: Candida tropicalis MYA-3404
Source: Gene Ontology annotations
Aspect: cellular component
Evidence codes: IEA electronic annotation

A SWI/SNF-type complex that contains a bromodomain containing-protein, such as yeast Rsc1 or Rsc4 or mammalian PB1/BAF180. The RSC complex is generally recruited to RNA polymerase III promoters and is specifically recruited to RNA polymerase II promoters by transcriptional activators and repressors; it is also involved in non-homologous end joining.

Genes annotated directly: part of, IEA (13):
ARP9 CTRG_01126 CTRG_01148 CTRG_01229 CTRG_01748 CTRG_02434 CTRG_03700 CTRG_04010 CTRG_04586 CTRG_04674 CTRG_04797 CTRG_04822 NPL6

Identifier: GO:0016586
Synonyms: PBAF complex; Polybromo- and BAF containing complex; SWI/SNF complex B
Parent terms: is a SWI/SNF superfamily-type complex
